Gene list: Cellular Response to Hypoxia (GO:0071456)
Species: Homo sapiens
Database: Enrichr library GO Biological Process 2026
Set type: genes annotated to a Gene Ontology biological process
Resource: http://www.geneontology.org/

Genes (81):
ACAA2, ADAM8, ADO, AK4, ANGPT4, AQP1, AQP3, ARNT, BAD, BBC3, BMP7, BNIP3, BNIP3L, CITED2, COXFA4L2, CPEB1, CPEB2, EGLN1, EGLN2, EGLN3, EPAS1, FABP1, FAM162A, FMN2, GATA6,
HIF1A, HIF3A, HILPDA, HIPK2, HP1BP3, HYOU1, KCND2, LMNA, MDM2, MDM4, MGARP, MLST8, MT3, MTOR, MYC, NDNF, NDRG1, NFE2L2, NGB, NKX3-1, NOP53, NOTCH1, NPEPPS, OPRD1, P4HB,
PDK1, PDK3, PGK1, PIN1, PINK1, PMAIP1, PPARG, PTGIS, PTGS2, RGCC, RORA, RPTOR, RTN4, SCN2A, SFRP1, SIRT1, SIRT2, SLC8A3, STUB1, SUV39H1, SUV39H2, TBL2, TERT, TGFB1, TIGAR,
TP53, TWIST1, UBQLN1, VEGFA, VHL, ZFP36L1
